Organism: Homo sapiens
Source: Enrichr library Jensen DISEASES Curated 2025
Set type: genes associated with a disease
Resource: http://diseases.jensenlab.org/

Genes (80):
- AMER1 (APC membrane recruitment protein 1)
- ANKS6 (ankyrin repeat and sterile alpha motif domain containing 6)
- AQP2 (aquaporin 2)
- AVP (arginine vasopressin)
- AVPR2 (arginine vasopressin receptor 2)
- BSND (barttin CLCNK type accessory subunit beta)
- C1GALT1C1 (C1GALT1 specific chaperone 1)
- C3 (complement C3)
- CASR (calcium sensing receptor)
- CD46 (CD46 molecule)
- CEP164 (centrosomal protein 164)
- CEP290 (centrosomal protein 290)
- CEP83 (centrosomal protein 83)
- CFB (complement factor B)
- CFH (complement factor H)
- CFHR1 (complement factor H related 1)
- CFHR3 (complement factor H related 3)
- CFHR5 (complement factor H related 5)
- CFI (complement factor I)
- CLCN5 (Cl-/H+ antiporter 5)
- CLCNKA (chloride voltage-gated channel Ka)
- CLCNKB (chloride voltage-gated channel Kb)
- CLDN14 (claudin 14)
- CTNNB1 (catenin beta 1)
- CYP27B1 (cytochrome P450 family 27 subfamily B member 1)
- DCDC2 (doublecortin domain containing 2)
- DGCR8 (DGCR8 microprocessor complex subunit)
- DGKE (diacylglycerol kinase epsilon)
- DROSHA (drosha ribonuclease III)
- FGF23 (fibroblast growth factor 23)
- GLIS2 (GLIS family zinc finger 2)
- HLA-DPB1 (major histocompatibility complex, class II, DP beta 1)
- IFT54 (intraflagellar transport 54)
- IGF2 (insulin like growth factor 2)
- IL1RN (interleukin 1 receptor antagonist)
- INVS (inversin)
- IQCB1 (IQ motif containing B1)
- KCNJ1 (potassium inwardly rectifying channel subfamily J member 1)
- KL (klotho)
- LAMB2 (laminin subunit beta 2)
- MAGED2 (MAGE family member D2)
- MAPKBP1 (mitogen-activated protein kinase binding protein 1)
- NEK8 (NIMA related kinase 8)
- NPHP1 (nephrocystin 1)
- NPHP3 (nephrocystin 3)
- NPHP4 (nephrocystin 4)
- NPHS1 (NPHS1 adhesion molecule, nephrin)
- NPHS2 (NPHS2 stomatin family member, podocin)
- OCRL (OCRL inositol polyphosphate-5-phosphatase)
- ORAI1 (ORAI calcium release-activated calcium modulator 1)
- PIGA (phosphatidylinositol glycan anchor biosynthesis class A)
- PIGT (phosphatidylinositol glycan anchor biosynthesis class T)
- PKD1 (polycystin 1, transient receptor potential channel interacting)
- PKD2 (polycystin 2, transient receptor potential cation channel)
- PKHD1 (PKHD1 ciliary IPT domain containing fibrocystin/polyductin)
- PLCE1 (phospholipase C epsilon 1)
- POU6F2 (POU class 6 homeobox 2)
- REST (RE1 silencing transcription factor)
- SAA1 (serum amyloid A1)
- SAA2 (serum amyloid A2)
- SCNN1B (sodium channel epithelial 1 subunit beta)
- SCNN1G (sodium channel epithelial 1 subunit gamma)
- SDCCAG8 (SHH signaling and ciliogenesis regulator SDCCAG8)
- SLC12A1 (solute carrier family 12 member 1)
- SLC12A3 (solute carrier family 12 member 3)
- SLC26A1 (solute carrier family 26 member 1)
- SLC3A1 (solute carrier family 3 member 1)
- SLC41A1 (solute carrier family 41 member 1)
- SLC7A9 (solute carrier family 7 member 9)
- SPP1 (secreted phosphoprotein 1)
- THBD (thrombomodulin)
- TMEM67 (transmembrane protein 67)
- TP53 (tumor protein p53)
- TTC21B (tetratricopeptide repeat domain 21B)
- UMOD (uromodulin)
- WDR19 (WD repeat domain 19)
- WFS1 (wolframin ER transmembrane glycoprotein)
- WT1 (WT1 transcription factor)
- XPNPEP3 (X-prolyl aminopeptidase 3)
- ZNF423 (zinc finger protein 423)

Gene set: KIDNEY DISEASE
